Organism: Rattus norvegicus
Source: Alliance of Genome Resources disease annotations
Evidence codes: IEA electronic annotation

Associated genes (1):
- Kcnn4 (potassium calcium-activated channel subfamily N member 4): implicated via orthology, IEA based on KCNN4 (Hsa)

Disease: dehydrated hereditary stomatocytosis 2
A dehydrated hereditary stomatocytosis that has material basis in heterozygous mutation in the KCNN4 gene on chromosome 19q13.31.
Identifier: DOID:0111577
Synonyms: DHS2; KCNN4-RELATED CONDITION
Parent terms: is a autosomal dominant disease; is a dehydrated hereditary stomatocytosis
